Gene set: MAP4K3
Species: Homo sapiens
Database: Harmonizome dataset Pathway Commons Protein-Protein Interactions
Description: mitogen-activated protein kinase kinase kinase kinase 3. This gene encodes a member of the mitogen-activated protein kinase kinase kinase kinase family. The encoded protein activates key effectors in cell signalling, among them c-Jun. Alternatively spliced transcripts encoding multiple isoforms have been observed for this gene. [provided by RefSeq, Jul 2012] (NCBI Entrez Gene Database, 8491)
Link: http://www.ncbi.nlm.nih.gov/gene/8491
Set type: interacting protein
Association: protein-protein associations from low-throughput or high-throughput protein-protein interaction data
Measurement: association by data aggregation

Genes (150):
ABL1, ABL2, ACAD11, ACVR1, AGER, ALK, ARAP1, ARHGAP12, ARHGAP20, ASAP1, ASAP2, AURKA, AURKB, AXL, AZI2, BCR, BIN1, BMP2K, CBL, CBLB, CD2AP, COPS5, CRADD, CSK, CSRP1,
CTTN, DIAPH1, DNM1, DNM2, DNM3, DOCK4, DOCK5, EGFR, ELMO2, EPHA2, EPHB4, EPS15L1, ERRFI1, FAU, FER, FGD6, FRS2, GAB1, GAB2, GAREM1, GAREM2, GIT1, GRB2, HACD3, HGS,
HUNK, IGF2BP1, IKBKE, INPPL1, IRAK1, IRS1, IRS2, IRS4, ITSN2, JAK1, KHDRBS1, KIRREL1, LCP2, LIMK1, LIMK2, MAP3K1, MAP3K5, MAP4K2, MAP4K5, MERTK, MST1R, MYCBP, NCK1, NCKAP1, NISCH,
NRF1, NUAK1, ODR4, PIK3AP1, PIK3C2B, PIK3CA, PIK3CB, PIK3R1, PIK3R2, PIK3R3, PLCG1, PPM1B, PPP1CA, PPP1CC, PPP5C, PRKCQ, PRKD2, PSTPIP2, PTK2, PTK2B, PTPN11, PTPN12, PTPN18, PTPRJ, RADIL,
RBBP6, RIPK1, RIPK2, RPS27A, SH2D5, SH3GL2, SH3PXD2A, SH3PXD2B, SH3RF1, SHC1, SIRPA, SLAIN2, SLC25A13, SLC25A5, SLC25A6, SLK, SNX18, SORBS1, SOS1, SOS2, SPINDOC, STAMBP, STK4, SYNJ1, TAB1,
TANK, TBK1, TBKBP1, TEC, TNF, TNFRSF1A, TRADD, TRAF2, TSG101, TTYH2, TYK2, VAV3, WASL, WDR44, WDR6, WDR77, WIPF1, WIPF2, WIPF3, YWHAB, YWHAE, YWHAG, YWHAH, YWHAQ, YWHAZ
